Transcription factor: PAX2 (paired box 2)
Species: Homo sapiens
Database: ChEA3 tissue library, other lower GI
Content: genes co-expressed with the factor in samples of this tissue

Co-expressed genes (300):
RNASET2, ASRGL1, CAPS, GPT2, RHEX, FAM177A1, DNAAF1, HEBP2, SH3GLB2, ARHGAP8, HOXB7, NHERF2, CD200, MSX1, PNPT1, BICDL2, ZMYND8, MUC1, TMEM101, HOXB6, SVIP, PLPP2, RALBP1, PITPNM3, ILDR1,
ARHGEF35, CDK11A, TPD52L1, ICA1, CITED4, MANSC1, LARP1B, UPF2, LARGE2, UCP2, DLX5, LTBR, CDHR4, APOL2, GPAA1P2, RASEF, SLC35E3, THEM4, RORC, IFT54, SERINC2, ORC6, SMIM22, PPP1R13L, TAF1D,
GNAS, POU5F1, CEP104, FHAD1, ATP6V1C2, ARSD, BTBD7P1, LRTOMT, APOL1, AC025335.1, MAGI1, DNAJC15, C5AR2, MT-ND3, CRIP2, POU5F1B, ZNF556, DNAI2, IL20RA, WWC1, TRIM73, LIMS4, TLR5, SH2D3A, SLC25A29,
SPRYD4, DLX6, KLK11, STXBP2, PHACTR4, BBOF1, FRMPD1, FOXA2, FOXH1, KRT8P28, NCALD, CICP27, NEK5, SYTL1, MAP7, DYNC1I2, ORMDL2, ZNF321P, CABP4, ZRSR2, AC069542.1, CFAP221, ALDH6A1, WFDC2, DHFR2,
NPDC1, PALM3, CFAP276, AC019109.1, SOX7, EIF5B, MTCO2P22, SYNE4, GOLGA2, DUSP28, RP11-192H23.4, WHAMM, AC110926.4, RAPGEF3, WHRN, METTL21A, PLXNA3, PLCB4, TMC4, HOXB5, DUOX1, AC073065.3, ABCG1, MRI1, GIGYF2,
PILRB, MPHOSPH8, TUBB4B, SLAMF6, EXPH5, E2F3P2, FBXW4, SLTM, MMACHC, RP11-570L14.1, METTL2B, ELAPOR1, RAD9A, C6orf141, CFAP97D1, CFAP251, NEIL1, NARF, ID1, ESRP2, DUOXA1, TSPAN1, CFAP53, PRKX, SNX22,
CYB561, MEMO1, AFMID, DGLUCY, YIPF4, CFAP57, TRIM41, AP2A2, DENND6B, DYNC2I1, NALF2, HSF4, PROSER2, ZFHX2, ZBTB8B, HOATZ, CDK2AP2, SYNGR2, HES2, GOSR1, ATP5ME, CD28, RP11-124D2.7, PRRG4, STPG1,
CCR4, MTRNR2L4, PHYHD1, SMARCA4, DNAJB13, LDLRAD1, SYAP1, ELOCP33, MTA3, DOCK8-AS1, GMPR, TRAPPC2, LBHD1, SGO2, ANKUB1, SHTN1, BTNL9, STMND1, ZNF396, KCNC3, HNRNPM, JHY, RSPH3, MT-ND4L, SELENOS,
CNKSR1, NOXA1, DUSP23, CABYR, TPPP3, RP11-1223D19.1, PRR34, C2CD4B, RBM22P2, FAM133B, NAPSB, FAM174B, ERICH1, RP3-454G6.2, TMSB10, TMEM266, P2RX5-TAX1BP3, ODAD4, CRIP1, SLC25A35, LRRFIP1, MAGIX, TM7SF2, CMTM7, CTRC,
PRRG3, PUS1, HOXB4, BNIPL, CIMIP2A, KCNJ14, MOBP, RP4-569D19.5, GBP1P1, OTUD7B, DDX46, LLGL2, PAX8, SLC30A2, CCDC17, COX17, CCDC24, CCDC191, RP11-680E19.1, GARRE1, TSLIG3C, BACE2, NUDT17, RP11-435I10.4, AP1M2,
CASZ1, LCN12, CFAP100, CYP3A43, GPAA1P1, HID1, DOC2A, HMGB3, TMEM134, C17orf75, WDR13, PLAAT3, RNPC3, C11orf52, COG1, CYB5A, GCNA, OFD1, FBXW10, RP11-346I3.2, COQ4, BAIAP3, CES4A, NOL3, LRRC46,
DESI1, AL928654.7, TM4SF1, OPA3, ANKRD11, WDR90, PLA2G2C, SRGAP1, CCDC78, VWA3A, ISG20, PIERCE1, RP11-383F6.1, ZNF383, TUBGCP2, AP1S3, SRRM1, POLN, RPS6KA5, ZDHHC12, TRIM72, ZMYND10, NDUFC2, NPIPB3, KRTCAP3
